Organism: Mus musculus
Source: Rat Genome Database disease ontology annotations
Evidence codes: IAGP association of genotype and phenotype; ISO sequence orthology

Genes annotated directly (9):
- Atp5f1b (ATP synthase F1 subunit beta): ISO from CTD PMID:24413982
- Hmox1 (heme oxygenase 1): ISO from CTD PMID:24413982
- Hspa5 (heat shock protein family A (Hsp70) member 5): ISO from CTD PMID:24413982
- Hspa8 (heat shock protein family A (Hsp70) member 8): ISO from CTD PMID:24413982
- Hyou1 (hypoxia up-regulated 1): ISO from CTD PMID:24413982
- Nqo1 (NAD(P)H dehydrogenase, quinone 1): ISO from CTD PMID:24413982
- P4hb (prolyl 4-hydroxylase, beta polypeptide): ISO from CTD PMID:24413982
- Pdia3 (protein disulfide isomerase associated 3): ISO from CTD PMID:24413982
- Tbp (TATA box binding protein): IAGP from MouseDO; ISO from CTD; ISO PMID:23699518; 1 more | susceptibility, ISO from OMIM

Disease: spinocerebellar ataxia 17
An autosomal dominant cerebellar ataxia that is characterized by chorea, dementia, dystonia, spasiticity and seizure, has material basis in CAG repeat expansion in the TBP gene.
Identifier: DOID:0050967
Synonyms: cerebelloparenchymal disorder II; CPD2; CPD, late-onset recessive type; HDL4; Huntington's Disease-Like 4; Huntington Disease-Like 4
Parent terms: is a digenic disease; is a autosomal dominant cerebellar ataxia; is a olivopontocerebellar atrophy
